Organism: Mus musculus
Source: Mouse Genome Informatics, Mammalian Phenotype annotations of single-gene genotypes

Genes whose perturbation gives this phenotype (12):
- Ppara (peroxisome proliferator activated receptor alpha): Ppara<tm1Gonz>/Ppara<tm1Gonz> PMID:21641555
- Ceacam2 (CEA cell adhesion molecule 2): Ceacam2<tm1Snaj>/Ceacam2<tm1Snaj> PMID:20381490
- Pank1 (pantothenate kinase 1): Pank1<tm1.1Suja>/Pank1<tm1.1Suja> PMID:22815849
- Elovl6: Elovl6<Gt(OST222498)Lex>/Elovl6<Gt(OST222498)Lex> PMID:17906635
- Sik2 (salt inducible kinase 2): Sik2<tm1Lex>/Sik2<tm1Lex> PMID:24898145
- Pon3 (paraoxonase 3): Pon3<tm1Dmsh>/Pon3<tm1Dmsh> PMID:25477283
- Tmlhe (trimethyllysine hydroxylase, epsilon): Tmlhe<em1Plaa>/Tmlhe<em1Plaa> PMID:34728372
- Nadk2 (NAD kinase 2, mitochondrial): Nadk2<tm1a(EUCOMM)Wtsi>/Nadk2<tm1a(EUCOMM)Wtsi> PMID:28923496
- C2cd5 (C2 calcium-dependent domain containing 5): C2cd5<Gt(IST12020E4)Tigm>/C2cd5<Gt(IST12020E4)Tigm> PMID:29378832
- Plin5 (perilipin 5): Plin5<tm1e(KOMP)Wtsi>/Plin5<tm1e(KOMP)Wtsi> PMID:25161888; Plin5<tm1Macl>/Plin5<tm1Macl> PMID:27376234
- Prdx3 (peroxiredoxin 3): Prdx3<tm1Hjha>/Prdx3<tm1Hjha> PMID:21902452
- Fmo5 (flavin containing monooxygenase 5): Fmo5<tm1Eshe>/Fmo5<tm1Eshe> PMID:26049045

Phenotype: decreased fatty acid oxidation
decreased rate or incidence of the process of removal of one or more electrons from a fatty acid, with or without the concomitant removal of a proton or protons, by reaction with an electron-accepting substance, by addition of oxygen or by removal of hydrogen
Identifier: MP:0014172
Parent terms: is a abnormal fatty acid oxidation
